GO term: nucleotide transmembrane transporter activity
Species: Sus scrofa
Database: Gene Ontology annotations
Description: Enables the transfer of a nucleotide, any compound consisting of a nucleoside that is esterified with (ortho)phosphate, from one side of a membrane to the other.
Identifier: GO:0015215
Parent terms: is a organophosphate ester transmembrane transporter activity; is a nucleobase-containing compound transmembrane transporter activity
Child terms with annotated genes: purine nucleotide transmembrane transporter activity (20); pyrimidine nucleotide transmembrane transporter activity (2); FAD transmembrane transporter activity (2); FMN transmembrane transporter activity (1)
Aspect: molecular function
Evidence codes: IEA electronic annotation

Genes annotated directly (1):
- SLC25A32 (solute carrier family 25 member 32): enables, IEA

Further genes annotated to more specific terms (22):
ABCC11, ABCC5, ANKH, LRRC8A, PANX1, SLC17A9, SLC25A17, SLC25A23, SLC25A24, SLC25A31, SLC25A33, SLC25A36, SLC25A4, SLC25A41, SLC25A42, SLC25A47, SLC25A5, SLC25A51, SLC25A53, SLC25A6, SLC35B1, SLC35B2
